Transcription factor: ZNF382 (zinc finger protein 382)
Species: Homo sapiens
Database: ChEA3, Enrichr query co-occurrence library
Content: the 300 genes that most often appear with the factor in gene lists submitted for enrichment analysis

Co-occurring genes (298):
EGR1, ZNF529, NCOA3, ZNF568, ZFP82, ZNF585A, ZNF570, ZNF461, TXNIP, ZNF829, CXCL10, SERPINB8, DPYSL2, ZNF528, ZNF43, BHLHE40, SMIM29, HOOK1, ZNF585B, ZNF91, PTP4A3, AFF3, CADPS2, ZNF606, ZFP30,
ZNF260, PMAIP1, KLF12, MELTF, VCAN, PDPK1, PXDN, POPDC1, DDR2, HDAC9, MEF2C, LRIG1, SAMD9L, PCDHB16, PLAG1, CACNA1A, ZNF772, LCOR, ZNF607, ZNF569, ZEB1, FOS, ZNF610, FZD9, DLEC1,
ZNF667, ZNF571, ZFP28, ZNF253, ZNF83, ZFP14, RNF144A, LPAR1, ZNF345, ZNF790, ARRDC4, ZC3H6, ABCA1, ROBO2, DMD, ARHGAP42, ZNF875, THBS1, HOOK2, AURKB, ZNF737, ZNF577, ZNF567, HSPA4L, PEG10,
ZNF583, ZNF573, IFI44L, CDKN1A, PRKACB, ZNF711, CYP1B1, RIPOR2, VSIG2, FGFR1, IL7R, ZNF420, ZNF793, IFI6, NBEA, ALDH5A1, CDH2, TNIK, DNAJB4, SLC2A3, GLIS3, ZNF426, ZNF470, ZNF320, ZNF404,
CAMK2N1, DDIT4, ZNF85, ZNF329, ZNF285, AKT3, ID4, CAMK4, BTG2, CHD6, HECA, CREB5, ZSCAN18, RORA, ZNF429, CPA4, NRIP3, PCDH17, MAFB, CCND2, ZC4H2, AKAP12, DNAJC6, ZNF566, MAPK10,
ZNF615, ZNF594, NREP, ZNF471, PIGU, CDON, ZNF441, ARL4C, JUN, LDLR, ANK3, GNPDA1, METAP2, ITM2C, RBM24, ZNF681, ZNF850, CXCR4, CCN2, ZBTB10, KIT, NRXN3, ZNF302, FLNC, CSRNP3,
RTN1, CLU, IFIT1, SLC22A5, GDF15, PRKCB, IQGAP2, GXYLT2, NPTX1, ENC1, ZNF84, ZNF682, SLC7A11, EEIG2, PDE4B, PARM1, SOX4, ENPP2, QPCT, PAEP, ZDBF2, SLFN5, SOX9, ZBTB20, SLC8A1,
BTN3A3, ZNF415, ATF3, CCN1, TNFAIP3, SATB1, C3, TCF7L2, ZNF780B, EPHA4, BCAT1, CITED2, SSBP2, LGALSL, ZNF493, GPNMB, SGK3, NAV2, SYTL2, TMEM170B, ZNF506, ZNF439, RALGPS2, UBN2, BCL11B,
OSER1, CELSR1, DUSP12, ZNF227, ZNF649, SLC40A1, TOX, XK, GRIK5, NEDD4L, HMGCS1, ZNF107, ZNF233, ZNF540, ZNF708, CREBRF, TNFSF4, GRK3, MLF2, IPCEF1, FADS1, CDH6, NELL2, FN1, TTLL7,
ID3, BHLHE41, ZNF383, ZNF660, ZNF354C, STAT1, LEF1, RUNX1T1, SESN2, ARNT2, PCDHGA5, HMOX1, GPM6B, NAV3, TET1, PLK2, NCALD, LIPG, ZNF117, PPP1R15A, PLCL1, KCNQ5, CYP21A2, NR4A2, STOX2,
LPL, NT5E, ZMAT1, GMPR, RCAN2, EHD3, ZNF704, KIAA1549L, ZNF93, ZNF75A, ZNF256, SAMD9, SLC16A14, DPP4, CYBRD1, MLLT11, DHX8, ADM, MYO5A, ZFP3, DOCK9, ZNF331, ZNF626, ZNF347, GPR155,
PPP1R16B, DCLK2, SYT11, CDK6, FYN, SARM1, NRCAM, FLRT2, CCBE1, ZNF155, MAP1B, ZNF221, TGFB2, MGAT4A, CNTNAP2, ENO2, SESN3, CCL2, GJB2, ABCB1, ZNF300, ZNF544, FANCA
